Organism: Homo sapiens
Source: Harmonizome dataset COSMIC Cell Line Gene Mutation Profiles
Set type: cell line
Association: gene-cell line associations by mutation of gene in cell line
Measurement: gene mutation by data aggregation

Genes (335):
ABCA12, ABCA13, ABCA4, ABI3BP, ABLIM3, ACAD9, ACSL5, ACTRT1, ADAMTS16, ADGRD1, AGER, AGXT2, AHNAK2, AKAP12, ALPK1, AMOTL2, AMPH, ANKRD13B, ANKRD34B, ANXA4, AOX1, AP5Z1, ARHGAP15, ARHGAP45, ARHGEF35,
ARID3A, ASAP1, ASB12, ASTL, ASTN2, ASXL2, ATG7, ATN1, ATP11C, BLTP2, BMP5, BPI, C1QTNF3, C1RL, C9, CACNA2D3, CAPN7, CARD14, CARMIL3, CBFA2T3, CCDC157, CCNB1IP1, CDH16, CDH24, CENPE,
CEP350, CEP85, CER1, CFAP65, CHD5, CIBAR1, CNGA3, COL2A1, COL4A2-AS2, COPA, COQ10A, CPB1, CPED1, CPVL, CRADD, CREG1, CRP, CSH2, CTNNA2, CYB5R1, CYP24A1, CYP2C19, CYP2E1, CYP3A43, CYRIA,
DACT1, DCAF17, DCAF5, DCBLD2, DCP1B, DENND4A, DHCR7, DIAPH3, DLEC1, DMBT1, DNAH1, DNAH2, DNAH6, DPAGT1, DRC8, DRGX, DROSHA, DSC3, DSCAM, DST, DYSF, E2F7, EHBP1L1, ELAVL3, EPHB3,
ERBB3, ESRP1, ETV1, EVI5L, EXOSC2, FAAH, FADS1, FAM135A, FAM184B, FANCA, FBXO40, FBXO44, FCGR3A, FGD6, FLNB, FNDC1, FOXI1, FOXK1, FRG2C, GALNT17, GAP43, GBX1, GPHN, GRAMD1A, GRHL3,
GSG1L, GUF1, H2AC16, H4C3, HACD1, HAVCR2, HEATR4, HERC1, HERC2, HIVEP1, HMCN1, HMGCLL1, HNMT, HSPA13, HSPG2, HTR5A, IGF2BP2, IL1R2, IQCC, IQUB, ITPKB, JMJD1C, JMJD7-PLA2G4B, JUP, KANSL1,
KCNH5, KCNK5, KCNN2, KIAA1217, KIF14, KIR2DL3, KLC2, KLHL13, KRAS, KRTAP13-4, KRTAP19-4, LAMA1, LDB3, LEPR, LGR4, LILRA1, LMAN1L, LNX1, LRP5, LRR1, LRRC37B, LRRD1, LTN1, MAGEA10, MAGEA3,
MAGED1, MAP1B, MAP4K5, MAU2, MCM9, MECP2, MFF, MGA, MLLT1, MMP16, MPDZ, MPP2, MS4A1, MSH4, MTMR1, MTMR8, MTUS2, MUC16, MUC4, MUC5AC, MUC5B, MUCL3, MXRA5, MYO18B, MYOM2,
MZF1, NCAPD3, NCOR1, NFATC1, NFX1, NIBAN3, NOMO1, NOS1, NOTCH2NLA, NPIPB3, NRXN1, NRXN2, NSD3, NUF2, ONECUT2, OPN4, OR10A7, OR1L6, OR2T4, OR52N4, OR5B2, OR5H1, OSM, PARP6, PATE1,
PCLO, PCSK5, PDCL, PDE4DIP, PHACTR3, PHLDB1, PIEZO1, PIGL, PLB1, PLCB2, PLEKHH2, PNKD, POU6F2, PPIB, PPP1R3A, PRDM15, PRDM2, PRDM7, PREB, PRKCA, PRKD1, PRSS1, PRSS12, PRSS16, PRSS36,
PSMG1, PTGS1, PTPRE, PUM1, PYROXD2, RAB11FIP1, RBM43, RBM6, REV3L, RGMB, RILPL1, RPA3, RREB1, RTKN2, RUVBL1, RYR3, SAMD9, SCN2A, SCRIB, SCRT1, SDK1, SDR42E1, SEC63, SF3B4, SIDT2,
SIPA1L2, SLC5A2, SLC5A5, SLC6A13, SLC6A17, SLIRP, SLIT2, SMAD4, SMARCD1, SORCS3, SPAG5, SPHKAP, STAP2, STK11IP, SUFU, SVEP1, SVIL, SYCE1L, SYNE1, TAC1, TAF3, TAS1R1, TATDN2, TBK1, TCP10L2,
TCP11L1, TEP1, TMEM176B, TMF1, TMTC4, TP53, TRMT2A, TTN, TTYH1, TUBA3E, TXNRD3, UACA, UBE2O, UNC13C, UNC5B, USP15, UTRN, VPS13B, VWA5B1, WDFY3, WDHD1, WDR81, WNK4, XK, ZC2HC1C,
ZEB1, ZNF284, ZNF324, ZNF341, ZNF407, ZNF488, ZNF521, ZNF610, ZNF681, ZNF846

Gene set: DAN-G
